# tricarboxylate secondary active transmembrane transporter activity

Organism: Saccharomyces cerevisiae S288C
Source: Gene Ontology annotations
Aspect: molecular function
Evidence codes: IDA direct assay

Enables the transfer of tricarboxylate from one side of a membrane to the other, up its concentration gradient. The transporter binds the solute and undergoes a series of conformational changes. Transport works equally well in either direction and is driven by a chemiosmotic source of energy. Secondary active transporters include symporters and antiporters.

Genes annotated directly (1):
- CTP1 (Ctp1p): enables, IDA PMID:7876161

Further genes annotated to more specific terms (2):
- YHM2 (Yhm2p)
- MRX20 (Mrx20p)

Identifier: GO:0005371
Synonyms: tricarboxylate carrier activity
Parent terms: is a tricarboxylic acid transmembrane transporter activity; is a secondary active transmembrane transporter activity
Child terms with annotated genes: citrate secondary active transmembrane transporter activity (3)
